Cell type: Neutrophil, Lung
Species: Homo sapiens
Database: CellMarker 2.0
Cell Ontology: CL:0000775
Papers: Signals of vagal circuits engaging with AKT1 in alpha7 nAChR(+)CD11b(+) cells lessen E. coli and LPS-induced acute inflammatory injury. Cell discovery 2017 (PMID 28529765) | A Human Lung Challenge Model to Evaluate the Safety and Immunogenicity of PPD and Live Bacillus Calmette-Guérin. American journal of respiratory and critical care medicine 2019 (PMID 31860339) | Elevated Calprotectin and Abnormal Myeloid Cell Subsets Discriminate Severe from Mild COVID-19. Cell 2020 (PMID 32810439) | Increased Neutrophil Count and Decreased Neutrophil CD15 Expression Correlate With TB Disease Severity and Treatment Response Irrespective of HIV Co-infection. Frontiers in immunology 2020 (PMID 32983107) | COVID-19 immune features revealed by a large-scale single-cell transcriptome atlas. Cell 2021 (PMID 33657410) | Multimodal single-cell omics analysis identifies epithelium–immune cell interactions and immune vulnerability associated with sex differences in COVID-19. Signal transduction and targeted therapy 2021 (PMID 34330889) | On Deep Landscape Exploration of COVID-19 Patients Cells and Severity Markers. Frontiers in immunology 2021 (PMID 34603282) | SARS-CoV-2 infection triggers profibrotic macrophage responses and lung fibrosis. Cell 2021 (PMID 34914922)
Tissue: Lung
Condition: normal

Marker genes (16):
- CEACAM8 (CEA cell adhesion molecule 8): reported as CD66b; experiment (PMID 31860339, 34914922)
- CSF3R (colony stimulating factor 3 receptor): experiment (PMID 33657410, 34603282, 34914922)
- CXCL8 (C-X-C motif chemokine ligand 8): experiment (PMID 34914922)
- FCGR1A (Fc gamma receptor Ia): reported as CD64; experiment (PMID 32810439)
- FCGR3A (Fc gamma receptor IIIa): reported as CD16; experiment (PMID 32810439, 34330889)
- FCGR3B (Fc gamma receptor IIIb): experiment (PMID 34330889, 34914922)
- FUT4 (fucosyltransferase 4): reported as CD15; experiment (PMID 32810439, 32983107)
- G0S2 (G0/G1 switch 2): experiment (PMID 32810439)
- HSPA6 (heat shock protein family A (Hsp70) member 6): experiment (PMID 34603282)
- IL1R2 (interleukin 1 receptor type 2): experiment (PMID 32810439)
- IL1RN (interleukin 1 receptor antagonist): experiment (PMID 32810439)
- ITGAM (integrin subunit alpha M): experiment (PMID 28529765, 32810439)
- LCN2 (lipocalin 2): reported as NGAL; experiment (PMID 31860339)
- LYN (LYN proto-oncogene, Src family tyrosine kinase): experiment (PMID 34330889)
- RSAD2 (radical S-adenosyl methionine domain containing 2): experiment (PMID 32810439)
- S100A9 (S100 calcium binding protein A9): experiment (PMID 35213222)
